# K63-linked polyubiquitin modification-dependent protein binding

Organism: Homo sapiens
Source: miEAA, miRPathDB GO Molecular function mature

microRNAs (1):
- hsa-miR-3144-3p
